Term: fat pad
Species: Homo sapiens
Database: TISSUES (Jensen lab), knowledge channel; confidence from 1 to 5
Description: An accumulation of adipose tissue (fat cells) enclosed in fibrous tissue.
Identifier: BTO:0000444
Parent terms: is a adipose tissue
Child terms with annotated genes: adipocyte (31)
Aspect: BrendaTissueOBO

Genes annotated directly: confidence 4, UniProtKB-RC (31):
CAV1, HSPD1, PLIN1, THAP1, SH3GLB2, EHD2, ATP5F1B, ANXA6, RSU1, C6orf89, PARVA, ASB14, AOC3, ACAA2, ACACA, ALDH2, UQCRC1, GNAS, HADHB, DGAT2, ACP1, TPRA1, CD36, SDHA, CS,
RRAS, ANXA5, GNAI1, ACAT1, MRAP, PNPLA8
